premature ejaculation
Homo sapiens, Harmonizome dataset DISEASES Text-mining Gene-Disease Association Evidence Scores

Set type: disease
Association: gene-disease associations from automated text-mining of biomedical literature
Measurement: association by text-mining

Genes (42):
- PDE5A (phosphodiesterase 5A)
- SLC6A4 (solute carrier family 6 member 4)
- HTR1A (5-hydroxytryptamine receptor 1A)
- OXTR (oxytocin receptor)
- SNRPD2 (small nuclear ribonucleoprotein D2 polypeptide)
- PDE4A (phosphodiesterase 4A)
- SLC6A3 (solute carrier family 6 member 3)
- PRL (prolactin)
- PDE3A (phosphodiesterase 3A)
- PDE11A (phosphodiesterase 11A)
- LEP (leptin)
- HSPG2 (heparan sulfate proteoglycan 2)
- PDE4B (phosphodiesterase 4B)
- CYS1 (cystin 1)
- SIX5 (SIX homeobox 5)
- LSS (lanosterol synthase)
- NR4A1 (nuclear receptor subfamily 4 group A member 1)
- BCR (BCR activator of RhoGEF and GTPase)
- NPR1 (natriuretic peptide receptor 1)
- GUCY2C (guanylate cyclase 2C)
- DRD3 (dopamine receptor D3)
- SLC6A2 (solute carrier family 6 member 2)
- SHBG (sex hormone binding globulin)
- CYP2D7 (cytochrome P450 family 2 subfamily D member 7 (gene/pseudogene))
- CYP2D6 (cytochrome P450 family 2 subfamily D member 6 (gene/pseudogene))
- SIRT3 (sirtuin 3)
- TAC1 (tachykinin precursor 1)
- SP6 (Sp6 transcription factor)
- ADRA1D (adrenoceptor alpha 1D)
- LY96 (lymphocyte antigen 96)
- ATP2C1 (ATPase secretory pathway Ca2+ transporting 1)
- SLC18A2 (solute carrier family 18 member A2)
- NDUFS7 (NADH:ubiquinone oxidoreductase core subunit S7)
- NDUFS4 (NADH:ubiquinone oxidoreductase subunit S4)
- MMUT (methylmalonyl-CoA mutase)
- ETV3 (ETS variant transcription factor 3)
- LRP5 (LDL receptor related protein 5)
- FOS (Fos proto-oncogene, AP-1 transcription factor subunit)
- CXCL8 (C-X-C motif chemokine ligand 8)
- DLL1 (delta like canonical Notch ligand 1)
- HTR3A (5-hydroxytryptamine receptor 3A)
- KLK3 (kallikrein related peptidase 3)
